# CAGGAAC

Organism: Rattus norvegicus
Source: miEAA, miRBase Seed family mature

microRNAs (1):
rno-miR-873-5p
